15284076-TableE2
Homo sapiens, Enrichr library GeneSigDB

Study: PMID:15284076
Set type: gene signatures transcribed from tables of published papers
Resource: https://pubmed.ncbi.nlm.nih.gov/22110038/

Genes (219):
HAX1, LAMA2, COPS5, IQGAP1, KIF20B, TCEAL1, MCM3, HCAR2, NAP1L1, LRPPRC, PWP1, FH, COPB2, RPL35A, DDX1, LBR, TCF4, NR2F2, ITPK1, USP5, RP5-1132H15.4, SMARCD2, USP13, SNRPB2, PRDM2,
EP300, RABGGTB, PDAP1, AL391261.2, HNRNPA1, PSMC5, PTPRJ, TIGD1, TCOF1, EIF2B5, PMPCA, NMT1, PLAAT3, MDH1, PSMD4, HNRNPU, SLC18A2, PDHB, GPR31, RPS24, SSRP1, FAM50A, PBXIP1, COX8A, HNRNPH2,
SDHAP3, AC012085.1, SPARC, RHOA, TALDO1, SRP9, TAF15, ATP5F1A, DBI, DAP3, IRAK1, MGAT1, CLPP, SDHC, NELFE, PSMA1, VBP1, ANXA11, SPARCL1, ARSD, MRPL23, IMPDH2, ATP5F1D, ACKR3, TBCB,
CTD-2287O16.1, TRIB1, RAB3GAP1, GNPDA1, TMOD1, DNAJC7, SNORA27, GSS, SUMO1, PSMB4, TMEM97, RP13-507I23.1, RB1, XRCC6, PPP1R10, COX5A, ACAP2, UMPS, CLEC2B, CLTA, UQCRC1, RPS6KA2, POLG, SSBP1, GYS1,
SET, SLC39A7, PSMC1, LDHB, HK1, COMT, ACP2, GALT, MRPL12, NR2C1, RPL23, AIMP2, PSMA5, COXFA4, RP11-312J18.5, DAG1, RPS6, BMP4, SOD1, COPS6, RO60, ARPC2, STAB1, YIF1A, ACY1,
AKAP6, GPSM3, H2AZ1, PON2, PSMB2, PTDSS1, GATD3, NUP88, POLD2, EFNB1, SNRPD3, TMPO, SARS1, ATP5PF, COASY, EIF2S2P4, KHDRBS1, ADAM9, SLC25A6, SNORA62, GARS1, TUBG1, SURF1, GEM, PSMD1,
ATP5F1C, AC116348.1, COX7A2, CANX, RARS1, PSMC3, TM9SF4, MRPL58, PSMB7, MAP4, TXN, PEPD, CDK4, TMEM106A, GCDH, AL132765.1, RP11-122C9.1, TAF9, PDHA1, RPS27A, PRDX3, BECN1, HNRNPH1, COX7B, TOMM20,
THRA, RIDA, GOT2, NDUFS8, EMG1, ZNF117, VDR, SLC25A5, TERF1P3, TGFB2, COX17, CLTC, PSMB3, COX6C, ALDH4A1, PTGS2, RGP1, DHODH, RAD23A, SF3B3, FKBP2, NEDD8, PSMD9, ACVRL1, ZNF677,
EXOSC10, AARS1, ANP32A, ME1, COMMD1, DLD, QSOX1, ANP32B, NACA, UQCRB, ETFA, PGC, AC023165.1, SNORD58, COX5B, RABEPK, CASP9, SAP18, MYO1C
